microRNA set: positive regulation of organelle assembly (GO:1902117)
Species: Homo sapiens
Database: miEAA, GO Annotations indirect mature

microRNAs (1):
hsa-miR-124-3p
